GO term: basal plasma membrane
Species: Drosophila melanogaster
Database: Gene Ontology annotations
Description: The region of the plasma membrane located at the basal end of the cell. Often used in reference to animal polarized epithelial membranes, where the basal membrane is the part attached to the extracellular matrix, or in plant cells, where the basal membrane is defined with respect to the zygotic axis.
Identifier: GO:0009925
Parent terms: is a plasma membrane region; part of basal part of cell
Child terms with annotated genes: basolateral plasma membrane (53)
Aspect: cellular component
Evidence codes: EXP inferred from experiment; IBA biological aspect of ancestor; IDA direct assay; IEA electronic annotation

Genes annotated directly (15):
- Lar (Leukocyte-antigen-related-like): located in, IDA PMID:26903538
- kug (kugelei): located in, IDA PMID:19906848
- mira (miranda): located in, IDA PMID:9267025; IDA PMID:9637685; IDA PMID:9637686; IDA PMID:9735369
- strat (stratum): located in, EXP PMID:28228250; IEA
- Egfr (Epidermal growth factor receptor): is active in, IBA
- Dg (Dystroglycan): located in, IDA PMID:17355978; IDA PMID:19250553
- ClC-a (Chloride channel-a): located in, IDA PMID:25228763
- if (inflated): located in, IDA PMID:8898242; IEA
- ptc (patched): located in, IDA PMID:28825565
- stau (staufen): located in, IDA PMID:9637685
- scb (scab): located in, IDA PMID:19035354
- Sec8 (Secretory 8): located in, IDA PMID:24607370
- mew (multiple edematous wings): located in, IDA PMID:8898242; IEA
- acs (arcus): located in, EXP PMID:37636057; IEA
- mys (myospheroid): located in, IDA PMID:19035354; IDA PMID:8898242; IEA

Further genes annotated to more specific terms (53):
- alpha-Spec (alpha Spectrin)
- Atpalpha (Na pump alpha subunit)
- Ca-alpha1D (Ca[2+]-channel protein alpha[[1]] subunit D)
- cac (cacophony)
- CapaR (Capability receptor)
- CD98hc (CD98 heavy chain)
- CG5002 (uncharacterized protein)
- cv-c (crossveinless c)
- dally (division abnormally delayed)
- dlg1 (discs large 1)
- Drip (drip)
- Eglp1 (Entomoglyceroporin 1)
- Eglp2 (Entomoglyceroporin 2)
- Eglp3 (Entomoglyceroporin 3)
- Eglp4 (Entomoglyceroporin 4)
- foi (fear-of-intimacy)
- Indy (I'm not dead yet)
- ine (inebriated)
- Inx2 (Innexin 2)
- Lkr (Leucokinin receptor)
- Mcr (Macroglobulin complement-related)
- MFS9 (Major Facilitator Superfamily Transporter 9)
- Mipp1 (Multiple inositol polyphosphate phosphatase 1)
- Mtp (Microsomal triacylglycerol transfer protein)
- Ndae1 (Na[+]-driven anion exchanger 1)
- Nrt (Neurotactin)
- Oatp26F (Organic anion transporting polypeptide 26F)
- Oatp30B (Organic anion transporting polypeptide 30B)
- Oatp33Eb (Organic anion transporting polypeptide 33Eb)
- Oatp58Da (Organic anion transporting polypeptide 58Da)
- Oatp58Db (Organic anion transporting polypeptide 58Db)
- Oatp58Dc (Organic anion transporting polypeptide 58Dc)
- Oatp74D (Organic anion transporting polypeptide 74D)
- ogre (optic ganglion reduced)
- par-1 (par-1)
- Prip (prip)
- put (punt)
- pyd (polychaetoid)
- salt (salty dog)
- scrib (scribble)
- Sln (Silnoon)
- veli (veli)
- yrt (yurt)
- Zasp52 (Z band alternatively spliced PDZ-motif protein 52)
- Zip42C.1 (Zinc/iron regulated transporter-related protein 42C.1)
- Zip42C.2 (Zinc/iron regulated transporter-related protein 42C.2)
- Zip71B (Zinc/iron regulated transporter-related protein 71B)
- Zip88E (Zinc/iron regulated transporter-related protein 88E)
- Zip99C (Zinc/iron regulated transporter-related protein 99C)
- ZnT33D (Zinc transporter 33D)
- ZnT63C (Zinc transporter 63C)
- ZnT77C (Zinc transporter 77C)
- ZnT86D (Zinc transporter 86D)
